Disease: Spinal Cord Ischemia
Species: Homo sapiens
Database: Rat Genome Database disease ontology annotations
Description: Reduced blood flow to the spinal cord which is supplied by the anterior spinal artery and the paired posterior spinal arteries. This condition may be associated with ARTERIOSCLEROSIS, trauma, emboli, diseases of the aorta, and other disorders. Prolonged ischemia may lead to INFARCTION of spinal cord tissue.
Identifier: DOID:9004922
Synonyms: Experimental Spinal Cord Ischemia; Ischemic Myelopathies; Ischemic Myelopathy; Spinal Cord Ischemias
Parent terms: is a Spinal Cord Vascular Diseases
Child terms with annotated genes: Spinal Cord Reperfusion Injury (13)
Evidence codes: EXP inferred from experiment; ISO sequence orthology

Genes annotated directly (3):
- MIR320A (microRNA 320a): treatment, ISO PMID:26092503
- BTG2 (BTG anti-proliferation factor 2): ISO PMID:14697320
- PARP1 (poly(ADP-ribose) polymerase 1): EXP from CTD PMID:15696051

Further genes annotated to more specific terms (13):
BAD, BDNF, BECN1, CDK5, CDK5R1, CREB1, CXCL12, CXCR4, GAPDH, HSPA5, PROC, SIAH1, TLR4
